Relations of Homo sapiens SH3PXD2B in curated interaction databases, through Pathway Commons

SH3PXD2B interacts with ACAA2 (BioGRID) [PMID 26344197]; ATP5PB (BioGRID) [PMID 33961781]; BBS7 (BioGRID) [PMID 33961781]; BCL9L (BioGRID) [PMID 33961781]; BICD1 (BioGRID) [PMID 28718761]; BICD2 (BioGRID) [PMID 28718761]; BORCS8 (BioGRID) [PMID 33961781]; BRD7 (BioGRID) [PMID 30940648]; CBX5 (IntAct/BioGRID) [PMID 30021884]; CDH1 (BioGRID) [PMID 25468996]; CFTR (IntAct) [PMID 36012204]; CMPK1 (BioGRID) [PMID 35831314]; DBNL (BioGRID) [PMID 33961781]; DCTN1 (BioGRID) [PMID 34079125]; DIS3 (BioGRID) [PMID 22939629]; EIF2AK2 (BioGRID) [PMID 35831314]; FASLG (IntAct/BioGRID) [PMID 19807924]; FGFR1 (IntAct/BioGRID) [PMID 35384245]; FGFR4 (IntAct/BioGRID) [PMID 35384245]; FTL (BioGRID) [PMID 33961781]; GPBP1L1 (BioGRID) [PMID 33961781]; GRB2 (IntAct/BioGRID) [PMID 21706016]; HK1 (BioGRID) [PMID 35831314]; HSPA8 (BioGRID) [PMID 32687490]; ITFG2 (IntAct/BioGRID) [PMID 28514442, 33961781].
SH3PXD2B interacts with KBTBD4 (BioGRID) [PMID 33417871]; KCNK3 (IntAct) [PMID 36012204]; LIMK1 (IntAct/BioGRID) [PMID 26496610]; LZTFL1 (BioGRID) [PMID 26344197]; MAPRE3 (BioGRID) [PMID 34079125]; MND1 (BioGRID) [PMID 33961781]; MRPS18C (BioGRID) [PMID 33961781]; NCK1 (BioGRID) [PMID 33961781]; NCK2 (IntAct/BioGRID) [PMID 26186194, 28514442, 33961781]; NEK7 (BioGRID) [PMID 35831314]; NTRK1 (BioGRID) [PMID 25921289]; NUDCD2 (BioGRID) [PMID 32665550]; PIPSL (BioGRID) [PMID 33961781]; PLPBP (BioGRID) [PMID 35831314]; PRKAR1A (BioGRID) [PMID 33961781]; PTGR2 (BioGRID) [PMID 35831314]; RASA2 (BioGRID) [PMID 33961781]; RC3H1 (BioGRID) [PMID 35831314]; ROR2 (IntAct/BioGRID) [PMID 35384245]; SCLY (BioGRID) [PMID 35831314]; SH3KBP1 (BioGRID) [PMID 19531213]; SNCA (BioGRID) [PMID 36634849]; SORT1 (IntAct/BioGRID) [PMID 26496610]; STAU1 (BioGRID) [PMID 36232890]; STK38L (IntAct) [PMID 30108113].
SH3PXD2B interacts with TATDN1 (BioGRID) [PMID 26344197]; TBC1D9 (BioGRID) [PMID 33961781]; TIPARP (BioGRID) [PMID 35439318]; TOP3B (BioGRID) [PMID 35748872]; TP53 (BioGRID) [PMID 32807901]; TRIM36 (BioGRID) [PMID 34079125]; TRIM67 (BioGRID) [PMID 36215168]; TSC22D3 (BioGRID) [PMID 33961781]; VIRMA (BioGRID) [PMID 29507755]; YWHAH (IntAct/BioGRID) [PMID 36931259]; ZNF764 (IntAct/BioGRID) [PMID 28514442, 33961781].